GOBP_NEGATIVE_REGULATION_OF_GLOMERULAR_FILTRATION
Mus musculus, MSigDB 2026.2.Mm, GO biological process

negative regulation of glomerular filtration

Exact source: GO:0003105

Members (6):
F2r, Ptpro, Uts2, Uts2r, Cyba, Gja5
